GO term: neural plate anterior/posterior regionalization
Species: Rattus norvegicus
Database: Gene Ontology annotations
Description: The process that regulates the coordinated growth and differentiation that establishes the non-random anterior-posterior spatial arrangement of the neural plate.
Identifier: GO:0021999
Parent terms: is a anterior/posterior pattern specification; is a neural plate regionalization
Child terms with annotated genes: midbrain-hindbrain boundary initiation (1)
Aspect: biological process
Evidence codes: ISO sequence orthology

Genes annotated directly (3):
- Celsr2 (cadherin, EGF LAG seven-pass G-type receptor 2): involved in, ISO
- Nog (noggin): involved in, ISO
- Tbx18 (T-box transcription factor 18): involved in, ISO

Further genes annotated to more specific terms (1):
Ssbp3
